Flatulence
Homo sapiens, Rat Genome Database disease ontology annotations

Production or presence of gas in the gastrointestinal tract which may be expelled through the anus.

Identifier: DOID:9001533
Synonyms: Flatus
Parent terms: is a Digestive Signs and Symptoms
Evidence codes: IAGP association of genotype and phenotype

Genes annotated directly (1):
- CLCN5 (Cl-/H+ antiporter 5): IAGP from ClinVar
